GO0051056 regulation of small gtpase mediated signal transduction
Homo sapiens, miEAA, miRWalk GO mature

microRNAs (125):
hsa-miR-146b-5p, hsa-miR-34a-5p, hsa-miR-7-5p, hsa-miR-24-3p, hsa-miR-29c-3p, hsa-miR-484, hsa-miR-149-5p, hsa-miR-423-5p, hsa-miR-26b-5p, hsa-miR-1301-3p, hsa-let-7a-5p, hsa-miR-96-5p, hsa-miR-122-5p, hsa-miR-18a-3p, hsa-miR-204-5p, hsa-let-7b-5p, hsa-miR-17-5p, hsa-miR-9-5p, hsa-miR-133a-3p, hsa-miR-155-5p, hsa-miR-372-3p, hsa-miR-26a-5p, hsa-miR-92b-3p, hsa-miR-196a-5p, hsa-miR-652-3p,
hsa-miR-194-5p, hsa-miR-335-5p, hsa-let-7d-5p, hsa-miR-186-5p, hsa-miR-302b-3p, hsa-miR-421, hsa-miR-877-3p, hsa-miR-328-3p, hsa-miR-615-3p, hsa-miR-25-3p, hsa-miR-320a-3p, hsa-miR-197-3p, hsa-miR-20a-5p, hsa-miR-1225-3p, hsa-miR-106b-5p, hsa-mir-31, hsa-miR-608, hsa-miR-378a-3p, hsa-miR-222-3p, hsa-let-7c-5p, hsa-miR-132-3p, hsa-miR-10b-5p, hsa-miR-224-5p, hsa-miR-185-5p, hsa-miR-320c,
hsa-miR-191-5p, hsa-miR-4326, hsa-miR-331-3p, hsa-miR-324-3p, hsa-miR-16-5p, hsa-miR-760, hsa-miR-93-5p, hsa-miR-138-5p, hsa-miR-137-3p, hsa-miR-1-3p, hsa-miR-103a-3p, hsa-miR-92b-5p, hsa-miR-769-3p, hsa-miR-423-3p, hsa-miR-181b-5p, hsa-miR-181a-5p, hsa-miR-32-5p, hsa-miR-31-5p, hsa-miR-330-3p, hsa-miR-29a-3p, hsa-miR-128-3p, hsa-miR-223-3p, hsa-miR-193b-3p, hsa-miR-378a-5p, hsa-miR-31-3p,
hsa-miR-15a-5p, hsa-miR-10a-5p, hsa-miR-200a-3p, hsa-miR-192-5p, hsa-miR-195-5p, hsa-miR-19b-3p, hsa-miR-98-5p, hsa-miR-940, hsa-miR-18a-5p, hsa-miR-130b-3p, hsa-miR-218-5p, hsa-miR-214-3p, hsa-miR-296-3p, hsa-miR-30a-5p, hsa-miR-215-5p, hsa-miR-125b-5p, hsa-miR-744-5p, hsa-miR-877-5p, hsa-miR-93-3p, hsa-miR-361-5p, hsa-miR-340-5p, hsa-miR-125a-5p, hsa-miR-183-5p, hsa-miR-769-5p, hsa-miR-148b-3p,
hsa-miR-30c-5p, hsa-miR-455-3p, hsa-miR-124-3p, hsa-miR-142-3p, hsa-miR-151a-5p, hsa-miR-27a-3p, hsa-miR-30c-2-3p, hsa-miR-216a-5p, hsa-miR-221-3p, hsa-miR-145-5p, hsa-miR-375-3p, hsa-miR-200c-3p, hsa-miR-21-5p, hsa-miR-27b-3p, hsa-miR-374b-5p, hsa-miR-101-3p, hsa-miR-339-5p, hsa-let-7e-5p, hsa-miR-373-3p, hsa-miR-1914-5p, hsa-miR-23b-3p, hsa-miR-126-3p, hsa-miR-92a-3p, hsa-miR-106a-5p, hsa-miR-29b-3p
